Organism: Homo sapiens
Source: Probes & Drugs

Targets (5):
- CYP1A2 (cytochrome P450 family 1 subfamily A member 2): biochemical pActivity 5.6
- CYP2C19 (cytochrome P450 family 2 subfamily C member 19): biochemical pActivity 5.5
- CYP2C9 (cytochrome P450 family 2 subfamily C member 9): biochemical pActivity 4.8
- CYP2D6 (cytochrome P450 family 2 subfamily D member 6 (gene/pseudogene)): biochemical pActivity 4.65
- CYP3A4 (cytochrome P450 family 3 subfamily A member 4): biochemical pActivity 4.85

Compound: WAY-345109
